# L-kynurenine transmembrane transport

Organism: Homo sapiens
Source: Gene Ontology annotations
Aspect: biological process
Evidence codes: IDA direct assay

The directed movement of L-kynurenine across a membrane.

Genes annotated directly (1):
- SLC7A11 (solute carrier family 7 member 11): involved in, IDA PMID:35245456

Identifier: GO:0140924
Parent terms: is a L-alpha-amino acid transmembrane transport
